# ZBTB7C (zinc finger and BTB domain containing 7C)

Organism: Homo sapiens
Source: ChEA3 tissue library, endocrine glands
Content: genes co-expressed with the factor in samples of this tissue

Co-expressed genes (300):
CELSR2, SH3BGRL2, RFTN1, SNX1, GSN, SLC20A2, SORT1, ITGA9, TRIB1, FZD1, KLHL22, JADE1, TSHR, WDR86, LTBP2, TMT1A, KIAA1671, SLC38A10, STXBP6, SCNN1A, BMP7, FUCA1, SMAD6, PARM1, ABLIM1,
UNC5C, TIMP3, COL4A3, TG, PBX1, FAM53B, NPNT, GRID1, NFIA, TRIM2, ABHD12, ACADL, MYO5C, OLFML2A, HSD17B4, TXNDC11, CTNND1, ST3GAL1, NT5C2, COL4A4, FOXE1, ARHGAP31, CPE, HIRA, GOLGB1,
ADD3, ST6GALNAC2, CRYGN, PTPRM, F11R, HEG1, SNTB1, ZSCAN18, RALGAPA2, SORL1, NEBL, RNF128, GAL3ST3, ZFP62, SPTLC3, PATZ1, TCN2, CCDC187, VPS13D, ZDHHC2, B3GNT9, UBXN10, GTF2I, NR3C2, RORC,
FYCO1, OR2A13P, ITPR3, PDIK1L, RRBP1, PLXNB1, CLDN3, ASAH1, DOCK3, FBXO25, GLG1, CTD-2182N23.1, DCAF8, KIAA1217, PPL, TNS1, KLF13, MAP3K1, MAGI1, ACVR1, ZMIZ1, MUC15, GRHL2, TMEM125, IFT140,
PPP1R21, ATOH8, VEGFC, C2CD5, PDIA3, MINDY4, APMAP, NTRK2, LRIG3, IVD, PATJ, SCN4B, TTC7A, MYH14, AHCYL2, FOCAD, PTPN21, ERBB2, SLIT3, ID4, CTC-493P15.2, PLXNA2, PPFIBP2, SLC39A11, CREB3L2,
CABIN1, AFF1, KANK1, UTRN, FARP1, ARSD, BBS9, EPB41L4B, IGFBP5, TNRC18, ATP13A4, SLCO2A1, GALNT17, PCM1, CCNI, MPP7, PLPP3, LRIG1, SNED1, RAPH1, PCP4, SETD3, MAOA, SBF1, PAX8,
ARHGEF17, ZBED2, PLEKHH1, USP54, LRP11, LIPG, SOWAHA, VSIG2, TOB2, ATRN, SCUBE3, CMAHP, PBXIP1, NUMA1, SACK1F, DUOX1, BNIP3P30, NPHP4, RNF144B, SPARCL1, FAAH, KDR, MBTPS1, NDFIP1, RP11-403I13.10,
MARF1, CYBRD1, BCR, CLN5, SLC35E2B, PLS3, CMTM4, RBM47, SEMA4A, ABCA2, PKP4, AC124312.1, NKX2-1, MTR, PARP8, CUX1, PGAP3, FSCN2, GLUL, LPCAT2, SLC1A1, MMP28, SNX33, ADD1, TMEM248,
RNF38, MTCH1, SLC2A10, ARHGAP6, ZBTB42, AKAP13, WWOX, RBMS2, MMP15, OCLN, DTNB, APBB2, BHLHE41, STIM1, ASS1, SLC12A8, SPTAN1, ATP8A1, DAPK2, SETX, EVA1C, SYNE2, ISM1, CDH5, ST3GAL5,
HOPX, HECTD4, MXRA5, GRAMD4, TDRP, ZNRF2, TRAK1, LTBP3, FGFR2, ARMCX2, PEX6, COL18A1, RCBTB2, SPATA6, RP11-677M14.6, JCAD, TMEM50B, PRDM16, RAPGEF3, ARAP1, SPG11, KLHL3, POGZ, LY75, MTARC1,
UNC13B, CCDC85A, INHBB, CHMP4BP1, RP11-255H23.5, PDE8B, ESAM, PRR15L, CLEC16A, ISLR, LRP8, TRRAP, TOM1L2, PAK1, FCGBP, NOD1, HHAT, CPLANE1, ALKAL1, WDR72, BCL2, TRAK2, ARID1B, RPS6KA2, DDX17,
FBXO34, NAV2, EPHB6, CPVL, MTHFR, GALNT18, VPS13C, PRDM11, EEF1G, SULF1, RUFY3, ID1, GJD3, AFDN, ALDH5A1, GGT1, ANXA9, SORD, PLXNB2, TAPBPL, BLTP1, CRYBG3, AQP1, ECRG4, PEBP4
